Organism: Homo sapiens
Source: Human Reference Atlas ASCT+B tables
Organ: prostate female
References: DOI: 10.1002/path.5751

Gene markers (3):
- SLC26A4 (solute carrier family 26 member 4)
- CXCL2 (C-X-C motif chemokine ligand 2)
- LTF (lactotransferrin)

Cell type: Ductal luminal epithelia of prostatic urethra, prostate female
Located in: epithelium of female urethra
